mitocytosis
Rattus norvegicus, Gene Ontology annotations

A migrasome-mediated selective removal of damaged mitochondria process that maintains mitochondrion homeostasis in migrating cells.

Identifier: GO:0160040
Parent terms: is a mitochondrion distribution; is a establishment of mitochondrion localization; is a migracytosis
Aspect: biological process
Evidence codes: IBA biological aspect of ancestor; IEA electronic annotation; ISO sequence orthology

Genes annotated directly (2):
- Epcip (exosomal polycystin 1 interacting protein): involved in, IBA; IEA; ISO
- Pkd1 (polycystin 1, transient receptor potential channel interacting): involved in, IEA; ISO

Genes annotated directly: acts upstream of or within, ISO (6):
Dnm1l, Dynll1, Kif5b, Myo19, Tspan4, Tspan9
